# Kinome_1983

Organism: Homo sapiens
Source: DSigDB
Evidence: kinase inhibitor profiling, Roche panel

Targets (1):
- CSNK1D (casein kinase 1 delta): Ki 7.94328 nM
